# catecholamine catabolic process

Organism: Bos taurus
Source: Gene Ontology annotations
Aspect: biological process
Evidence codes: IBA biological aspect of ancestor; ISS sequence or structural similarity

The chemical reactions and pathways resulting in the breakdown of any of a group of physiologically important biogenic amines that possess a catechol (3,4-dihydroxyphenyl) nucleus and are derivatives of 3,4-dihydroxyphenylethylamine.

Genes annotated directly (2):
- COMT (catechol-O-methyltransferase): involved in, ISS; IBA
- TOMT (transmembrane O-methyltransferase): involved in, IBA

Further genes annotated to more specific terms (2):
- DBH (dopamine beta-hydroxylase)
- SULT1A1 (sulfotransferase family, cytosolic, 1A, phenol-preferring, member 1)

Identifier: GO:0042424
Synonyms: catecholamine breakdown; catecholamine catabolism; catecholamine degradation
Parent terms: is a catecholamine metabolic process; is a catechol-containing compound catabolic process; is a biogenic amine catabolic process
Child terms with annotated genes: dopamine catabolic process (2)
